Phenotype: increased CD4-positive NK T cell number
Species: Mus musculus
Database: Mouse Genome Informatics, Mammalian Phenotype annotations of single-gene genotypes
Description: increase in the number of CD4-positive NK T cells
Identifier: MP:0013520
Parent terms: is a increased NK T cell number; is a abnormal CD4-positive NK T cell number
Child terms with annotated genes: increased memory-marker CD4-positive NK T cell number (6); increased CD4-positive, CD25-positive NK T cell number (1)

Genes whose perturbation gives this phenotype (6):
- Asb1 (ankyrin repeat and SOCS box-containing 1): Asb1<em1(IMPC)Ccpcz>/Asb1<em1(IMPC)Ccpcz>
- Btbd1 (BTB domain containing 1): Btbd1<tm1a(KOMP)Wtsi>/Btbd1<tm1a(KOMP)Wtsi>
- Pax5 (paired box 5): Pax5<tm1b(EUCOMM)Wtsi>/Pax5<+>
- Psmb11 (proteasome (prosome, macropain) subunit, beta type, 11): Psmb11<em1(IMPC)Ccpcz>/Psmb11<em1(IMPC)Ccpcz>
- Spred1 (sprouty protein with EVH-1 domain 1, related sequence): Spred1<em1(IMPC)Ccpcz>/Spred1<em1(IMPC)Ccpcz>
- Tppp3 (tubulin polymerization-promoting protein family member 3): Tppp3<em1(IMPC)Ccpcz>/Tppp3<+>

Further genes annotated to more specific terms (3):
Cxcr2, Ubd, Hhat
